# positive regulation of mammary gland epithelial cell proliferation

Organism: Macaca mulatta
Source: Gene Ontology annotations
Aspect: biological process
Evidence codes: IEA electronic annotation

Any process that activates or increases the rate or extent of mammary gland epithelial cell proliferation.

Genes annotated directly (3):
- RREB1 (ras responsive element binding protein 1): involved in, IEA
- ZNF703 (zinc finger protein 703): involved in, IEA
- RTN4 (reticulon 4): involved in, IEA

Identifier: GO:0033601
Synonyms: up regulation of mammary gland epithelial cell proliferation; up-regulation of mammary gland epithelial cell proliferation; upregulation of mammary gland epithelial cell proliferation
Parent terms: is a regulation of mammary gland epithelial cell proliferation; is a positive regulation of epithelial cell proliferation; is a positive regulation of developmental process; is a positive regulation of multicellular organismal process
Regulates: positively regulates mammary gland epithelial cell proliferation
